Organism: Homo sapiens
Source: Harmonizome dataset DISEASES Text-mining Gene-Disease Association Evidence Scores 2025
Set type: disease
Association: gene-disease associations from automated text-mining of biomedical literature
Measurement: association by text-mining

Genes (206):
KIAA1549, BRAF, IDH1, H3-3A, SYP, ATRX, OLIG2, FAM131B, NF1, GFAP, MYBL1, IDH2, RBFOX3, FGFR1, H3C2, H3-3B, MGMT, CD34, TACC1, MYB, CDKN2A, RNF130, TERT, TP53, MN1,
EZHIP, PDGFRA, QKI, PATZ1, SMARCB1, EGFR, H3C3, MTOR, PTEN, SRGAP3, H3C12, MYCN, TSC2, SRGAP2, FUBP1, CLCN6, NTRK2, BEND2, SHTN1, FOXR2, ENO2, TACC3, MKRN1, PIK3CA, NTRK3,
FGFR3, GNAI1, NTRK1, FGFR2, MAP2, RELA, MAP2K1, NES, SHH, LEUTX, CHGA, AKT1, EWSR1, NF2, ROS1, KCTD16, CDK4, PIK3CG, ALK, PCDHGA1, KRAS, NEU2, DEPDC5, MACF1, PIK3CB,
SLC44A1, PIK3CD, YAP1, PIK3R1, SLMAP, H3C13, RAF1, H3-5, PTPN11, TSC1, ACVR1, H3C6, H3-4, NACC2, SPECC1L, H3C14, ETV6, DAXX, GOPC, PRKCA, MYC, AKT3, PROM1, ARAF, TPM3,
SLK, PPM1D, RHEB, ERC2, SMARCA4, TLE4, NRAS, PDGFRB, CA4, LDB2, PTCH1, RELN, CDK6, SOX2, FXR1, SUFU, BCORL1, CDKN2B, CXXC5, PNOC, L1CAM, LRP12, MAMLD1, CTNNB1, MDM4,
GKAP1, GIT2, CTNNA3, CD68, STRADA, KBTBD4, KIT, NUTM1, SETD2, PPP1CB, BEND5, EZH2, KANK1, CDC42BPB, TUBB3, MDM2, PXDNL, PXDN, EIF4EBP1, RPS6KB1, NCAM1, PIK3C3, BCAN, NELL2, SNX22,
GGT5, PVALB, EGF, DCX, NPRL3, MAPK3, CCND1, SOX10, COX8A, EML4, NPRL2, SLC35A2, TNN, CD99, KRT75, SLC12A5, APOD, CALB1, HRAS, CD99L2, RDX, CD274, DMBT1, MAP2K2, MET,
CALB2, RPS6, MSH6, NSD1, MSI1, EZR, HIF1A, ZBTB43, GRIN1, TRAF7, TTYH1, MSN, TYR, CD8A, SMARCE1, PAX3, NTSR1, SIRAL1, BCAS1, CEP85L, SLC1A2, ATP7A, AMDHD2, MAPT, BCL2,
VGLL2, STAT3, GLI2, BICRA, DICER1, ZCCHC8

Gene set: Ganglioglioma
